GO term: negative regulation of glutamate secretion, neurotransmission
Species: Drosophila melanogaster
Database: Gene Ontology annotations
Description: Any process that stops, prevents or reduces the frequency, rate or extent of glutamate secretion, neurotransmission.
Identifier: GO:1903295
Synonyms: down regulation of glutamate secretion, neurotransmission; down-regulation of glutamate secretion, neurotransmission; downregulation of glutamate secretion, neurotransmission
Parent terms: is a negative regulation of glutamate secretion; is a negative regulation of neurotransmitter secretion; is a negative regulation of synaptic transmission, glutamatergic; is a regulation of glutamate secretion, neurotransmission
Regulates: negatively regulates glutamate secretion, neurotransmission
Aspect: biological process
Evidence codes: IMP mutant phenotype

Genes annotated directly (1):
- mir-1000 (mir-1000 stem loop): involved in, IMP PMID:25643297
